# acid pH resistance: decreased (phosphoric acid)

Organism: Saccharomyces cerevisiae S288C
Source: Saccharomyces Genome Database phenotype annotations

Genes whose perturbation gives this phenotype (2):
- NHX1 (bifunctional K:H/Na:H antiporter NHX1): reduction of function, classical genetics PMID:24065030
- TRK1 (Trk1p): null, classical genetics, SDAP medium plus 100 mM KCl, at low pH (pH 3.1) PMID:12535075

Parent terms: is a acid pH resistance: decreased
